Organism: Mus musculus
Source: Gene Ontology annotations
Aspect: cellular component
Evidence codes: EXP inferred from experiment; IBA biological aspect of ancestor; IDA direct assay; IEA electronic annotation; IMP mutant phenotype; ISO sequence orthology; ISS sequence or structural similarity; NAS non-traceable author statement; RCA reviewed computational analysis

Genes annotated directly (130):
- Plaat3 (phospholipase A and acyltransferase 3): located in, EXP PMID:33854238; IEA
- Tlr7 (toll-like receptor 7): is active in, IEA; ISO
- Lrba (LPS-responsive beige-like anchor): located in, EXP PMID:11254716; IEA
- Atp6v1a: is active in, ISS; IBA; IEA; ISO | located in, IEA
- Tmem106b (transmembrane protein 106B): is active in, IBA | located in, EXP PMID:23136129; EXP PMID:25066864; ISS; IEA; 1 more
- Slc36a4 (solute carrier family 36 (proton/amino acid symporter), member 4): located in, IDA PMID:24530433; IEA
- Abca5 (ATP-binding cassette, sub-family A member 5): located in, EXP PMID:15870284; IEA
- Cln3: located in, EXP PMID:15588329; ISS; IEA; ISO
- Atp6v0c: is active in, ISS; IEA; ISO | located in, IEA
- Rnf152 (ring finger protein 152): is active in, IBA; ISO | located in, ISS; IEA; ISO
- Slc11a2 (solute carrier family 11 (proton-coupled divalent metal ion transporters), member 2): is active in, IBA | located in, EXP PMID:16475818; IEA; ISO
- Lamp1: is active in, IBA; IEA; ISO | located in, ISS; IEA; ISO
- Abhd6 (abhydrolase domain containing 6): located in, IDA PMID:26491015; IEA
- Tmem63b (transmembrane protein 63b): located in, IDA PMID:39424995; IEA; ISO
- Ap1s3 (adaptor-related protein complex AP-1, sigma 3): located in, NAS PMID:23247405
- Prmt1 (protein arginine N-methyltransferase 1): is active in, ISO | located in, ISS; IEA
- Scarb2 (scavenger receptor class B, member 2): is active in, IBA | located in, IDA PMID:18022370; IEA; ISO
- Atp6ap1: is active in, IEA; ISO
- Tm6sf1 (transmembrane 6 superfamily member 1): is active in, IBA | located in, IDA PMID:25422095; IEA
- Atp6v1d: is active in, IEA; ISO | located in, IEA
- Lamtor5: is active in, ISS; ISO | located in, NAS PMID:22980980
- Mfsd1 (major facilitator superfamily domain containing 1): is active in, IDA PMID:38507452; IEA; ISO | located in, EXP PMID:31661432; EXP PMID:32959924; IEA
- Ctns (cystinosis, nephropathic): is active in, IBA | located in, EXP PMID:12370309; ISS; IEA; ISO
- Rab44 (RAB44, member RAS oncogene family): located in, EXP PMID:28791425; IDA PMID:33641252; IDA PMID:28791425; IEA; 1 more
- Rragc (Ras-related GTP binding C): is active in, ISS; IEA; ISO | located in, ISS; IEA; ISO
- Litaf (LPS-induced TN factor): located in, ISS; IEA; ISO; ISO PMID:11274176
- Laptm5 (lysosomal-associated protein transmembrane 5): is active in, IBA | located in, IEA; ISO
- H2-Eb1 (histocompatibility 2, class II antigen E beta): is active in, IBA | located in, ISO
- Irgm1 (immunity-related GTPase family M member 1): is active in, IDA PMID:27098192 | located in, EXP PMID:17982087; EXP PMID:20072621; IEA
- Depdc5 (DEP domain containing 5): is active in, ISS; IBA; ISO | located in, ISS; IEA
- Minar2: located in, IDA PMID:36317962; ISS; IEA
- Vamp8: located in, EXP PMID:27628032; ISS; IEA; ISO
- Tpcn2 (two pore segment channel 2): is active in, IBA | located in, IDA PMID:19557428; EXP PMID:20495006; EXP PMID:25144390; IDA PMID:32167471; 2 more
- Slc17a5 (solute carrier family 17 (anion/sugar transporter), member 5): is active in, IMP PMID:10581036 | located in, ISO; ISS; IEA
- Tmem63a (transmembrane protein 63a): is active in, IDA PMID:38388853 | located in, ISS; IEA; ISO
- Atraid (all-trans retinoic acid induced differentiation factor): located in, IDA PMID:29745899; IEA; ISO | part of, IDA PMID:25839652
- Mcoln1 (mucolipin 1): is active in, ISS; IBA; IEA; ISO | located in, ISS; IEA; ISO
- Atp6v1g1: located in, IDA PMID:12133826
- Tsc1 (TSC complex subunit 1): is active in, ISS; ISO | located in, ISS; IEA
- Rptor (regulatory associated protein of MTOR, complex 1): is active in, ISO | located in, ISO
- Mreg (melanoregulin): located in, EXP PMID:22940130; EXP PMID:30174147; IEA
- Cd63 (CD63 antigen): located in, EXP PMID:19075008; EXP PMID:21041449; EXP PMID:23945142; ISS; 2 more
- Slc48a1 (solute carrier family 48 (heme transporter), member 1): is active in, IBA | located in, EXP PMID:23395172; IEA; ISO
- Syt11 (synaptotagmin XI): located in, EXP PMID:23303671; EXP PMID:26450452; EXP PMID:28686317; IEA
- H2-DMa (histocompatibility 2, class II, locus DMa): is active in, IBA | located in, IDA PMID:7985028; IEA; ISO
- Rnf183 (ring finger protein 183): located in, IDA PMID:29300766; IDA PMID:31732153; IEA
- Uba1 (ubiquitin-like modifier activating enzyme 1): colocalizes with, IEA; ISO
- Vps18 (VPS18 CORVET/HOPS core subunit): is active in, IEA; ISO | located in, ISS; IEA; ISO
- Sar1b (secretion associated Ras related GTPase 1B): is active in, IEA; ISO | located in, ISS; IEA
- Treml4 (triggering receptor expressed on myeloid cells-like 4): colocalizes with, IDA PMID:25848864
- Arl8a (ADP-ribosylation factor-like 8A): is active in, IBA | located in, ISS; IEA
- Tmem79 (transmembrane protein 79): is active in, IBA | located in, IDA PMID:24060273
- Rnf167 (ring finger protein 167): is active in, IEA; ISO | located in, ISS; IEA; ISO
- Acp3 (acid phosphatase 3): located in, EXP PMID:17638863; IEA; ISO
- Slc37a3 (solute carrier family 37 (glycerol-3-phosphate transporter), member 3): located in, IDA PMID:29745899; IEA; ISO
- Slc46a3 (solute carrier family 46, member 3): is active in, IDA (part of hepatocyte) PMID:33436590; IBA | located in, IEA; ISO
- Ppt1 (palmitoyl-protein thioesterase 1): is active in, ISO
- Laptm4a (lysosomal-associated protein transmembrane 4A): is active in, IBA | located in, ISS; ISO
- Arl8b (ADP-ribosylation factor-like 8B): colocalizes with, ISS; IEA; ISO | is active in, IBA; ISO | located in, EXP PMID:21802320; EXP PMID:25637027; EXP PMID:30174114; EXP PMID:33157038; 2 more
- Ifitm3 (interferon induced transmembrane protein 3): located in, EXP PMID:33270927; ISS; IEA; ISO
- Hspa8 (heat shock protein family A (Hsp70) member 8): is active in, ISS; ISO | located in, ISO; ISS; IEA
- Pip4p1 (phosphatidylinositol-4,5-bisphosphate 4-phosphatase 1): is active in, IBA | located in, IDA PMID:29644770; IEA; ISO
- Ap1g1 (adaptor protein complex AP-1, gamma 1 subunit): located in, NAS PMID:23247405
- Tbc1d7 (TBC1 domain family, member 7): is active in, IEA; ISO | located in, ISS; IEA
- H2-DMb2 (histocompatibility 2, class II, locus Mb2): located in, IDA PMID:7584146; IEA; ISO
- Sesn2 (sestrin 2): is active in, IEA; ISO
- Sidt2 (SID1 transmembrane family, member 2): located in, IDA PMID:20965152; EXP PMID:27046251; EXP PMID:28724756; IEA; 1 more
- Rheb (Ras homolog enriched in brain): is active in, ISS; IEA; ISO | located in, EXP PMID:16631613; IEA; ISO
- Vps33a (VPS33A CORVET/HOPS core subunit): is active in, IEA; ISO | located in, EXP PMID:27628032; IEA
- Slc45a1 (solute carrier family 45, member 1): is active in, ISS; IEA; ISO | located in, IEA
- Npc1 (NPC intracellular cholesterol transporter 1): located in, EXP PMID:21896731; EXP PMID:22065762; EXP PMID:27551080; ISS; 2 more
- Slc15a3 (solute carrier family 15, member 3): is active in, IBA | located in, IDA PMID:24695226; IEA; ISO
- Tmem203 (transmembrane protein 203): located in, EXP PMID:31346090; IEA
- Ap1s2 (adaptor-related protein complex 1, sigma 2 subunit): located in, NAS PMID:23247405
- Sar1a (secretion associated Ras related GTPase 1A): is active in, ISO | located in, ISS; IEA
- Lamtor3: is active in, ISS; IEA; ISO | located in, NAS PMID:22980980
- Atp6v0d1: is active in, ISS; IBA; IEA; ISO | located in, ISS; IEA
- Tsc2 (TSC complex subunit 2): is active in, IDA PMID:24529379; ISO | located in, IEA; ISO
- Atp6v1e1: is active in, ISO | located in, IEA
- Slc9b2 (solute carrier family 9, subfamily B (NHA2, cation proton antiporter 2), member 2): located in, EXP PMID:20441802; IEA
- Lamp3: is active in, IBA | located in, IDA PMID:12938238; ISS; IEA; ISO
- Lamp2: is active in, IBA; ISO | located in, EXP PMID:11082038; IDA PMID:18022370; EXP PMID:2142158; IDA (part of fibroblast) PMID:21896273; 2 more
- Sting1 (stimulator of interferon response cGAMP interactor 1): located in, EXP PMID:31346090; IEA
- Deptor (DEP domain containing MTOR-interacting protein): is active in, ISS; ISO | located in, ISS; IEA
- Abca2 (ATP-binding cassette, sub-family A member 2): located in, IDA PMID:11157071; ISS; IEA; ISO
- Abcb9 (ATP-binding cassette, sub-family B member 9): located in, IEA; ISS; ISO
- Glmp: located in, EXP PMID:19489740; EXP PMID:31661432; IEA
- Lamtor1: is active in, IDA PMID:30020076; IBA; IEA; ISO | located in, NAS PMID:22980980; IEA; ISO
- Gimap5 (GTPase, IMAP family member 5): located in, EXP PMID:21487483; EXP PMID:29382851; IEA; ISO
- Mcoln3 (mucolipin 3): is active in, IBA | located in, ISO
- Traf3ip3 (TRAF3 interacting protein 3): located in, EXP PMID:30115741; IEA
- Sppl2a (signal peptide peptidase like 2A): is active in, IBA | located in, IDA (part of fibroblast) PMID:21896273; IEA
- Ap1b1 (adaptor protein complex AP-1, beta 1 subunit): located in, NAS PMID:23247405
- Tm4sf19 (transmembrane 4 L six family member 19): located in, EXP PMID:38555350; IEA
- Slc17a9 (solute carrier family 17, member 9): is active in, IDA PMID:23876310; IDA PMID:24962569; IDA PMID:27477609 | located in, IEA
- Gpr155 (G protein-coupled receptor 155): is active in, ISS; ISO | located in, IEA
- Vamp7: is active in, IBA | located in, IEA; ISO; ISS PMID:10459012
- Slc15a4 (solute carrier family 15, member 4): located in, IDA PMID:21277849; IDA PMID:24695226; IDA PMID:29155995; IEA; 1 more
- P2rx4 (purinergic receptor P2X, ligand-gated ion channel 4): is active in, IDA PMID:27477609 | located in, ISS; IEA; ISO
- Psen1 (presenilin 1): located in, ISO; IEA
- Pla2g4e (phospholipase A2, group IVE): located in, EXP PMID:15866882; EXP PMID:24413173; IDA PMID:29447909; IEA
- Slc7a14 (solute carrier family 7 (cationic amino acid transporter, y+ system), member 14): located in, IDA PMID:36640347; IEA; ISO
- Lamtor4: is active in, ISS; ISO | located in, NAS PMID:22980980
- Trpm2 (transient receptor potential cation channel, subfamily M, member 2): located in, IDA PMID:21753080
- Tmem9 (transmembrane protein 9): located in, IEA; ISS; ISO
- Rab7 (RAB7, member RAS oncogene family): colocalizes with, IDA PMID:23708524 | is active in, ISO | located in, EXP PMID:28063257; IEA; ISO
- Rraga (Ras-related GTP binding A): is active in, ISS; IEA; ISO | located in, ISS; IEA; ISO
- Tmem192 (transmembrane protein 192): is active in, IBA | located in, IEA; ISO
- Ncstn (nicastrin): located in, ISO; IEA
- Cyb561a3 (cytochrome b561 family, member A3): is active in, IBA | located in, IDA PMID:16996694; IEA
- Slc11a1 (solute carrier family 11 (proton-coupled divalent metal ion transporters), member 1): is active in, IBA | located in, IDA PMID:9730978; IEA
- Marchf1: located in, IDA PMID:19880452; IEA; ISO
- Tpcn1 (two pore channel 1): is active in, IBA | located in, IEA; ISS; ISO
- Gpr137b (G protein-coupled receptor 137B): is active in, IBA | located in, IMP PMID:31173907; IEA; ISO
- Atp10b (ATPase, class V, type 10B): located in, EXP PMID:32172343; IEA; ISO
- Cd1d1 (CD1d1 antigen): located in, EXP PMID:11754812; IEA; ISO
- Ap1s1 (adaptor protein complex AP-1, sigma 1): located in, NAS PMID:23247405
- Rnf13 (ring finger protein 13): is active in, IBA | located in, IDA PMID:19292867; IEA
- Clec16a (C-type lectin domain family 16, member A): located in, EXP PMID:24949970; IEA
- Syt7 (synaptotagmin VII): located in, EXP PMID:21041449; EXP PMID:25860611; IEA; ISO
- Cd68 (CD68 antigen): is active in, IBA | located in, IEA; RCA PMID:8486654
- Clcn3 (chloride channel, voltage-sensitive 3): is active in, IBA | located in, EXP PMID:26342074; IDA PMID:28972156; IDA PMID:26342074; IEA
- Clcn7 (chloride channel, voltage-sensitive 7): is active in, IBA | located in, EXP PMID:16525474; EXP PMID:31155284; IEA; ISO
- Gba1 (glucosylceramidase beta 1): located in, IDA PMID:18022370; ISS; IEA; ISO
- Kcnk6 (potassium inwardly-rectifying channel, subfamily K, member 6): located in, IDA PMID:28381826; IEA; ISO
- Vps16 (VSP16 CORVET/HOPS core subunit): is active in, IBA; ISO | located in, ISS; IEA; ISO
- Atp6ap2: located in, EXP PMID:26376863; IDA PMID:30985297; IEA; ISO
- Lamtor2: is active in, ISS; IEA; ISO | located in, EXP PMID:11266467; NAS PMID:22980980; IEA
- Ap1m1 (adaptor-related protein complex AP-1, mu subunit 1): located in, NAS PMID:23247405
- Rab12 (RAB12, member RAS oncogene family): located in, EXP PMID:21718402; IEA

Genes annotated directly: is active in, IBA (14):
- Clcn6 (chloride channel, voltage-sensitive 6)
- H2-Aa (histocompatibility 2, class II antigen A, alpha)
- H2-Ob (histocompatibility 2, O region beta locus)
- H2-Ab1 (histocompatibility 2, class II antigen A, beta 1)
- B2m (beta-2 microglobulin)
- Tmem44 (transmembrane protein 44)
- Lamp5
- Tmem106a (transmembrane protein 106A)
- Atp6v0d2
- H2-Oa (histocompatibility 2, O region alpha locus)
- H2-Ea (histocompatibility 2, class II antigen E alpha)
- Hps4
- Sppl2c (signal peptide peptidase 2C)
- Clcn5 (chloride channel, voltage-sensitive 5)

Genes annotated directly: located in, ISS; IEA; ISO (85):
- Atp1b1 (ATPase, Na+/K+ transporting, beta 1 polypeptide)
- Arf5 (ARF GTPase 5)
- Slc49a4 (solute carrier family 49 member 4)
- Vti1b (vesicle transport through interaction with t-SNAREs 1B)
- Atp1a1 (ATPase, Na+/K+ transporting, alpha 1 polypeptide)
- Plekhm1 (pleckstrin homology and RUN domain containing M1)
- Wdr59 (WD repeat domain 59)
- Vopp1 (vesicular, overexpressed in cancer, prosurvival protein 1)
- Abcd4 (ATP-binding cassette, sub-family D member 4)
- Myo7a (myosin VIIA)
- Psen2 (presenilin 2)
- Marchf2
- Lrrc8e (leucine rich repeat containing 8 family, member E)
- Mios (meiosis regulator for oocyte development)
- Rragd (Ras-related GTP binding D)
- Spag9 (sperm associated antigen 9)
- Neu3 (neuraminidase 3)
- Mitf (melanogenesis associated transcription factor)
- Slc38a7 (solute carrier family 38, member 7)
- Itfg2 (integrin alpha FG-GAP repeat containing 2)
- Marchf8
- Entpd4 (ectonucleoside triphosphate diphosphohydrolase 4)
- Grn (granulin)
- Seh1l (SEH1-like (S. cerevisiae)
- Slc36a1 (solute carrier family 36 (proton/amino acid symporter), member 1)
- Atg16l1 (autophagy related 16 like 1)
- Vps13c (vacuolar protein sorting 13C)
- Tmem45b (transmembrane protein 45b)
- Cdip1 (cell death inducing Trp53 target 1)
- Vps13a (vacuolar protein sorting 13A)
- Cubn (cubilin)
- Tmbim1 (transmembrane BAX inhibitor motif containing 1)
- Marchf9
- Ubxn6 (UBX domain protein 6)
- Svip (small VCP/p97-interacting protein)
- Slc35f6 (solute carrier family 35, member F6)
- Rilp
- Spaar (small regulatory polypeptide of amino acid response)
- Vps13b (vacuolar protein sorting 13B)
- Meak7 (MTOR associated protein, eak-7 homolog)
- Mfsd12 (major facilitator superfamily domain containing 12)
- Wdr81 (WD repeat domain 81)
- Atp13a2 (ATPase type 13A2)
- Arf6 (ARF GTPase 6)
- Ifitm2 (interferon induced transmembrane protein 2)
- Slc39a14 (solute carrier family 39 (zinc transporter), member 14)
- Arf1 (ARF GTPase 1)
- Pgap6 (post-glycosylphosphatidylinositol attachment to proteins 6)
- Slc30a4 (solute carrier family 30 (zinc transporter), member 4)
- Tmem163 (transmembrane protein 163)
- Tasl (TLR adaptor interacting with endolysosomal SLC15A4)
- Tfeb (transcription factor EB)
- Mapkap1 (mitogen-activated protein kinase associated protein 1)
- Kif5b (kinesin family member 5B)
- Ffar4 (free fatty acid receptor 4)
- Tfe3 (transcription factor E3)
- Abca3 (ATP-binding cassette, sub-family A member 3)
- Tab2 (TGF-beta activated kinase 1/MAP3K7 binding protein 2)
- Ifitm1 (interferon induced transmembrane protein 1)
- Abcb6 (ATP-binding cassette, sub-family B member 6)
- Lrrc8a (leucine rich repeat containing 8A VRAC subunit A)
- Rragb (Ras-related GTP binding B)
- Gpr143 (G protein-coupled receptor 143)
- Elapor1 (endosome-lysosome associated apoptosis and autophagy regulator 1)
- Rab39a (RAB39A, member RAS oncogene family)
- Slc12a9 (solute carrier family 12 (potassium/chloride transporters), member 9)
- Abcd1 (ATP-binding cassette, sub-family D member 1)
- Sec13 (SEC13 homolog, nuclear pore and COPII coat complex component)
- Plekhm2 (pleckstrin homology and RUN domain containing M2)
- Slc30a3 (solute carrier family 30 (zinc transporter), member 3)
- Slc3a2 (solute carrier family 3 (activators of dibasic and neutral amino acid transport), member 2)
- Slc29a3 (solute carrier family 29 (nucleoside transporters), member 3)
- Slc30a2 (solute carrier family 30 (zinc transporter), member 2)
- Klc2 (kinesin light chain 2)
- Tmem165 (transmembrane protein 165)
- Acp2
- Borcs5 (BLOC-1 related complex subunit 5)
- Fcmr (Fc fragment of IgM receptor)
- Mlst8 (MTOR associated protein, LST8 homolog (S. cerevisiae))
- Slc26a11 (solute carrier family 26, member 11)
- Rictor (RPTOR independent companion of MTOR, complex 2)
- Slc39a8 (solute carrier family 39 (metal ion transporter), member 8)
- Slc31a2 (solute carrier family 31, member 2)
- Slc7a5 (solute carrier family 7 (cationic amino acid transporter, y+ system), member 5)
- Slc2a6 (solute carrier family 2 (facilitated glucose transporter), member 6)

Genes annotated directly: is active in, IBA | located in, ISS; IEA; ISO (17):
Clcn4, Cln5, Gpr137, Gpr137c, H2-DMb1, Hgsnat, Hps6, Laptm4b, Lmbrd1, Mfsd8, Pip4p2, Slc38a9, Slc66a1, Sppl2b, Szt2, Tecpr1, Trim23

Genes annotated directly: located in, IEA; ISO (24):
- Neu1 (neuraminidase 1)
- Slc30a10 (solute carrier family 30, member 10)
- Osbpl10 (oxysterol binding protein-like 10)
- Chmp3 (charged multivesicular body protein 3)
- Osbpl9 (oxysterol binding protein-like 9)
- Ostm1 (osteopetrosis associated transmembrane protein 1)
- Tmem9b (TMEM9 domain family, member B)
- Oca2 (oculocutaneous albinism II)
- Ctsd (cathepsin D)
- Anxa2 (annexin A2)
- Chmp7 (charged multivesicular body protein 7)
- Chmp6 (charged multivesicular body protein 6)
- Tmem63c (transmembrane protein 63c)
- Chmp1a (charged multivesicular body protein 1A)
- Chmp1b (charged multivesicular body protein 1B)
- Osbpl11 (oxysterol binding protein-like 11)
- Chmp5 (charged multivesicular body protein 5)
- Chmp2a (charged multivesicular body protein 2A)
- Dtx3l (deltex 3-like, E3 ubiquitin ligase)
- Chmp4c (charged multivesicular body protein 4C)
- Ocln (occludin)
- Snx14 (sorting nexin 14)
- Vps33b (vacuolar protein sorting 33B)
- Chmp2b (charged multivesicular body protein 2B)

Genes annotated directly: is active in, ISS; IEA; ISO | located in, ISS; IEA (5):
- Mroh1 (maestro heat-like repeat family member 1)
- Nprl3 (nitrogen permease regulator-like 3)
- Nprl2 (NPR2 like, GATOR1 complex subunit)
- Slc7a11 (solute carrier family 7 (cationic amino acid transporter, y+ system), member 11)
- Atxn3 (ataxin 3)

Genes annotated directly: located in, ISS; IEA (19):
- Bloc1s1
- Bloc1s2
- Borcs6 (BLOC-1 related complex subunit 6)
- Borcs7 (BLOC-1 related complex subunit 7)
- Bri3 (brain protein I3)
- Cd164 (CD164 antigen)
- Dram2 (DNA-damage regulated autophagy modulator 2)
- Fnip2 (folliculin interacting protein 2)
- Gaa (glucosidase, alpha, acid)
- Kics2 (KICSTOR subunit 2)
- Kptn (kaptin)
- Kxd1 (KxDL motif containing 1)
- Rmc1 (regulator of MON1-CCZ1)
- Snapin (SNAP-associated protein)
- Sort1 (sortilin 1)
- Sphk2 (sphingosine kinase 2)
- Tmem150c (transmembrane protein 150C)
- Tmem59 (transmembrane protein 59)
- Znrf2 (zinc and ring finger 2)

Genes annotated directly: located in, ISO (29):
H2-Q8, Stx8, H2-T23, H2-Q1, Mgl2, Ifitm6, H2-K1, H2-Q7, Tm4sf5, H2-M10.1, H2-L, H2-M3, H2-Q2, H2-M10.2, Mcoln2, Gimap3, Stx7, Chmp4b, Anxa6, H2-M2, H2-Q6, Clec10a, H2-Q4, Ifitm7, Hsp90ab1,
H2-M10.4, H2-Eb2, H2-D1, H2-Q10

Genes annotated directly: located in, IEA (15):
Ap5m1, Dram1, Eva1a, Tm9sf1, Litafd, Itm2c, Spns1, Hpse, Tspan1, Ccz1, Borcs8, M6pr, Tmem74, Ap5s1, Mmd

Genes annotated directly: is active in, ISO | located in, ISS; IEA; ISO (8):
- Vps11 (VPS11, CORVET/HOPS core subunit)
- Vps41 (VPS41 HOPS complex subunit)
- Flcn (folliculin)
- Tmem175 (transmembrane protein 175)
- Mtor (mechanistic target of rapamycin kinase)
- Wdr24 (WD repeat domain 24)
- Vps39 (VPS39 HOPS complex subunit)
- Fnip1 (folliculin interacting protein 1)

Shown not to apply (1):
- Mcoln2 : is active in, IBA

Complexes and other annotated entities (4):
- Ubiquitous AP-1 Adaptor complex, sigma1a variant: located in, NAS PMID:23247405
- Ubiquitous AP-1 Adaptor complex, sigma1c variant: located in, NAS PMID:23247405
- Ragulator complex: located in, NAS PMID:22980980
- Ubiquitous AP-1 Adaptor complex, sigma1b variant: located in, NAS PMID:23247405

Further genes annotated to more specific terms (8):
Pfpl, Stxbp2, Rab39b, Gfap, Stx17, Rab30, Nkg7, Mpeg1

GO term: lysosomal membrane
The lipid bilayer surrounding the lysosome and separating its contents from the cell cytoplasm.
Identifier: GO:0005765
Synonyms: lysosome membrane
Parent terms: is a lytic vacuole membrane; part of lysosome
Child terms with annotated genes: azurophil granule membrane (2); endolysosome membrane (8); lysosomal proton-transporting V-type ATPase complex (7); phagolysosome membrane (4); chaperone-mediated autophagy translocation complex (1); cytoplasmic side of lysosomal membrane (13); cytolytic granule membrane (5); autolysosome membrane (7); lysosomal HOPS complex (2)
